CBX2 (chromobox 2)
Homo sapiens, ChEA3 tissue library, prostate

Content: genes co-expressed with the factor in samples of this tissue

Co-expressed genes (300):
PODXL2 JPT1 SLC25A10 PRAME NT5DC2 SAPCD2 CDK5R1 TTLL12 IGHV1OR15-6 SOWAHD MMP15 SLC6A8 YWHAE CSAG1 LMNB1 FRAT2 RBM15B ZNF232 PYCR1 MAGEA3 RPA1 AIFM1 PDXP POLD2 USP22
CBX8 ELAVL1 NELFCD GSR REPIN1 ALDH18A1 SMARCD2 DBN1 EIF4G1 MAGEA6 HNRNPL SMKR1 MTFR1 HNRNPUL2-BSCL2 HSD17B1P1 CLUH MAZ E2F3 HNRNPF XPO7 ETV2 RUVBL1 SOHLH2 AC000095.9 CAMKK1
UBE3C ABCD1 CBX1 TEDC2 EN2 C1QBP EIF4A1 FADS2 DNMT3B NDUFB10 SEPTIN3 MESP2 CPT1A NHERF1 ARHGAP19 SLC25A11 B4GALNT4 NEIL2 CBX3 TMX2 CAPRIN1 CDR2L STIP1 GID8 FBXW9
PIERCE1 CTXN1 RP11-566K19.8 PIGW MTCH2 LSM14B UBL4A PRR7 PRDX2 FARSA RP11-566K19.11 CCNE1 ADAM15 CHTF18 TXNL4A ALKBH5 MAGEA2 AIF1L YWHAG PPFIA3 PRPS1 COPS3 FZD9 FRG1GP NIPSNAP1
TIMELESS EPOP ABCB6 TMEM97 P3H4 SEC61A1 PEX5 IL17D MPP2 HNRNPA1P16 EPHX1 MCAT AP1M2 CDK1 CYB561 MRPL37 JPT2 TCP1 MRPL12 CENPU HNRNPK AHSA1 RBBP8NL MAGEA12 PAICS
AFG3L2 GGCT LARS2 CCDC47 ECHS1 PSMD3 NALF2 TIGD3 NOC2L CACYBP RP11-155G14.5 HMGN1 DLAT LAGE3 BRME1 CNOT7 NT5C3B PTGES3 ZNF511 RMI1 WRAP53 TSSK6 POLRMTP1 MRPL38 MEX3B
SOX12 WDR82 ARF1 RAB3A UTP18 ATP5MF-PTCD1 NDUFB4 GTF3A NLRP2 ZNF287 PNMA3 SENP3 IMPDH1 ZNF887P TRAP1 GLE1 SHMT1 ZBTB42 MTA2 PIK3R2 CSAG3 GINS1 ALOX15 GCAT MDH2
NR2F6 WNT10B GPI HMBS H2AX TNPO2 MAGEA2B CCDC117 CSAG4 F12 RNF208 LSM4 ATIC DDX49 DLD CTAGE15 MRPL49 HSPD1 TCFL5 PFKM TUBG1 REEP4 GSC RP11-496I2.5 CHCHD10
PES1 PKP3 DHFR HDAC2 EIF4H HSD17B10 MAGEF1 PIMREG TRIM28 ANKRD13B LHX2 ABCF3 DUSP9 PCYT2 APEX2 EFNA3 UBB DLL3 YIF1B ZIC5 PNPO CALR CCDC177 RFC3 CS
RDM1 MKS1 DOLPP1 TAF5 CEP131 ATP4B SNRNP25 NUP210 DCUN1D5 GAMT CCT3 FOXRED1 TOMM22 CLDN7 HDHD5 FOXM1 OSBP LRRC45 EARS2 SNRPD3 STXBP5L CCAR2 GRK1 PBK DLG3
CHMP7 THEM6 EFNA2 AOC2 POLR3H H2AZ1 ALKBH2 RP11-467L19.11 ZBTB33 RPN1 YTHDF2 RCN2 RP11-598D12.4 RP5-1028K7.3 UMPS CCNB1 ELL3 ZNF239 TMEM106C CCT2 MLX RCC1 TTYH2 COX5A MRPL17
APMAP FECH PDX1 MCTS2 MRM3 EIF3B FOXRED2 SLC16A14 RMDN3 ATP5F1B PCCB SCML2 U2AF2 ADGRL1 EEF1G USP5 PAGR1 MARCKSL1 NUDT8 NAA10 PRPF19 MBLAC2 OR8G5 UQCRFS1 SRSF1
